GO term: positive regulation of sensory perception of pain
Species: Xenopus laevis
Database: Gene Ontology annotations
Description: Any process that activates or increases the frequency, rate or extent of sensory perception of pain.
Identifier: GO:1904058
Synonyms: positive regulation of nociception; up regulation of nociception; up regulation of sensory perception of pain; up-regulation of nociception; up-regulation of sensory perception of pain; upregulation of nociception
Parent terms: is a positive regulation of nervous system process; is a regulation of sensory perception of pain
Regulates: positively regulates sensory perception of pain
Aspect: biological process
Evidence codes: IEA electronic annotation; ISS sequence or structural similarity

Genes annotated directly (1):
- atpsckmt.S (ATP synthase c subunit lysine N-methyltransferase S homeolog): acts upstream of or within, ISS; IEA
